# IL19 signaling

Organism: Homo sapiens
Source: Harmonizome dataset WikiPathways Pathways 2024
Set type: pathway
Association: protein-pathway associations from curated pathways
Measurement: association by literature curation

Genes (28):
ACTA2 MMP1 CXCR4 MUC5AC STAT1 CCL11 TNFRSF1A JAK1 TNF TGFB1 MAPK8 MAPK14 IL4R CCNB1 MAPK1 IL20RA MAPK3 SOCS5 COL1A1 IL20RB AKT1 STAT3 IL4 SOCS1 NFKB1
STAT6 RAC1 IL19

Link: https://www.wikipathways.org/pathways/WP5422.html
